GO term: deoxyribonucleotide metabolic process
Species: Mus musculus
Database: Gene Ontology annotations
Description: The chemical reactions and pathways involving a deoxyribonucleotide, a compound consisting of deoxyribonucleoside (a base linked to a deoxyribose sugar) esterified with a phosphate group at either the 3' or 5'-hydroxyl group of the sugar.
Identifier: GO:0009262
Synonyms: deoxyribonucleotide metabolism
Parent terms: is a metabolic process
Child terms with annotated genes: deoxyribonucleotide biosynthetic process (3); deoxyribonucleotide catabolic process (4)
Aspect: biological process
Evidence codes: IDA direct assay; IMP mutant phenotype

Genes annotated directly (2):
- Rrm2 (ribonucleotide reductase M2): acts upstream of or within, IDA PMID:12655059
- Tk2 (thymidine kinase 2, mitochondrial): acts upstream of or within, IMP PMID:18467430

Further genes annotated to more specific terms (6):
- Rrm1 (ribonucleotide reductase M1)
- Dera (deoxyribose-phosphate aldolase)
- Nt5m (5',3'-nucleotidase, mitochondrial)
- Rrm2b (ribonucleotide reductase M2 B (TP53 inducible))
- Samhd1 (SAM domain and HD domain, 1)
- Nt5c (5',3'-nucleotidase, cytosolic)
